Transcription factor: ZNF609 (zinc finger protein 609)
Species: Homo sapiens
Database: ChEA3 tissue library, lymphatic
Content: genes co-expressed with the factor in samples of this tissue

Co-expressed genes (300):
EP300 SP1 ANKRD17 BRPF3 SPEN ATXN2 SETD2 SCAF8 MED13 SETD5 CNOT1 ZCCHC2 USP24 TMCC1 KDM3B RNF38 GSK3B CDK12 ASH1L ASXL2 TCF20 GATAD2B KAT6A PRRC2C TP53BP2
OTUD4 USF3 NIPBL RALGAPB RP11-274B21.1 CREBBP CLASP1 STRN BRD10 PHF3 WNK1 CHD8 USP25 SMCR8 ATXN7 DYRK1A ARFGEF1 NSD1 FAM193A TRIM24 ERC1 NCOA6 ATP11B BAZ1B KANSL1
AGO1 KMT2A NSD3 TLK2 PDZD8 INO80 FBXL20 RFX7 ELK4 SERTAD2 RBM33 CCNT1 SEC24B NAF1 SLC12A6 SIMC1 ZNF398 TET2 ZNF746 ALMS1 UBR4 MLLT10 ARL10 BRWD3 BRAF
NUP153 NCOA1 ITPKB PATL1 KMT2C ICE1 BPTF LRCH1 SLAIN2 SMARCC1 CD55 LARP1 RP11-717K11.2 REL CDYL CHD2 AFF1 PRPF8 KAT6B SLC24A1 GAB2 ATXN7L1 UBXN7 USP34 JARID2
ATP6V0A2 WAPL RBM27 AL691477.1 PRDM4 MED13L TMEM131 UBN2 PIAS1 PSME4 PLAGL2 PAXIP1 KIAA1328 PBRM1 SIN3A ETV3 CEP350 TTC3 KLHL24 ADAM17 ABI2 AC004824.1 AC004824.2 NF1 HIVEP2
MEX3C YLPM1 KPNA4 UBE2R2 VPS13D POU2F1 MED1 TRRAP KLF3 CHAMP1 CMIP SIPA1L1 EFCAB14 NECTIN4-AS1 SCAF4 TET3 PLCB1 ASAP1 GNA13 RASA1 CNOT6 PHLPP2 RNF169 PLEKHA1 BAZ1A
FOXJ3 TNRC6B ZBTB34 MED14 AGFG1 MGA SEC24A ETV6 CDKL5 CBL HIVEP1 WAC AC131263.1 ZNF8 PHLPP1 ZEB1 ZNF623 RNF111 ZNF571 GID4 ATMIN RP11-392O18.2 OLA1P3 SAMD8 TNFSF15
AKAP11 TNFRSF21 TEX10 UBQLN1 CUBN SESTD1 SESN3 FRYL AC005086.2 FDX1P1 LARP4B GTF2A1 FARP2 PRDM2 POGZ ACVR2B PUM1 PDS5A AC023283.1 TRIP12 HNRNPUL1 ZDBF2 TNKS2 MEF2D XPO6
NIN DICER1 PIK3C3 ADAMTSL3 DCAKD CEP89 MTRNR2L11 TAB2 ZNF264 KLHL8 TNKS SLC7A1 TMEM127 BACH1 WHAMM ARID1A EIF4G3 ZSWIM6 UBR5 ERO1A NDE1 LRRC8C PIK3CB WDR44 CLIP1
PCM1 USP7 C12orf42 HOOK3 SMAD3 AKT3 PHACTR4 RABGAP1 RSF1 PRKCE PABPC1 ATF6 BACH2 FGF13 DNAJC19P5 TRIP11 KMT2E KDM7A VPS53 IFNAR1 AC090154.1 TRAPPC10 RCOR1 R3HDM1 ZMYM3
PHACTR2P1 ELF1 KANSL1L RP11-455G16.1 B4GALT1 DCAF16 AC007347.1 PHKA1P1 MYCBP2 HOMER1 B4GALT5 BRAP ZNF175 PHC3 SMAD4 PROSER3 FAM228B CCNI BTRC NLGN4Y EPC2 ATXN3 RAB22A ARID2 KDM3A
RAPGEF2 AGPAT3 TNRC6A SMG1 SRARP APC LMBR1 TULP4 SOD2 MDN1 PTP4A2 ACOT11 CCSER1 RLF HELB G3BP2 ABCA1 MSL2 TPR TUT4 CTCF USP37 REST BTBD7 QSER1
